post-translational protein targeting to endoplasmic reticulum membrane
Bos taurus, Gene Ontology annotations

The targeting of proteins to a membrane that occurs after their translation. Some secretory proteins exhibit posttranslational transport into the endoplasmic reticulum (ER) lumen: they are synthesized in their entirety on free cytosolic ribosomes and then released into the cytosol, where they are bound by chaperones which keep them in an unfolded state, and subsequently are translocated across the ER membrane.

Identifier: GO:0006620
Synonyms: posttranslational endoplasmic reticulum membrane targeting; posttranslational endoplasmic reticulum protein-membrane targeting; posttranslational protein endoplasmic reticulum membrane targeting; posttranslational protein targeting to endoplasmic reticulum membrane; posttranslational protein targeting to ER membrane; SRP-independent endoplasmic reticulum protein-membrane targeting
Parent terms: is a protein targeting to membrane; is a protein targeting to ER
Child terms with annotated genes: post-translational protein targeting to membrane, translocation (6)
Aspect: biological process
Evidence codes: IBA biological aspect of ancestor; IEA electronic annotation

Genes annotated directly (5):
- SGTB (small glutamine rich tetratricopeptide repeat co-chaperone beta): involved in, IBA
- SGTA (small glutamine rich tetratricopeptide repeat co-chaperone alpha): involved in, IBA
- BAG6 (BAG cochaperone 6): involved in, IEA
- SEC63 (SEC63 homolog, protein translocation regulator): involved in, IEA
- CHMP4A (charged multivesicular body protein 4A): involved in, IEA

Further genes annotated to more specific terms (5):
- HSPA5 (heat shock protein family A (Hsp70) member 5)
- SEC61A1 (SEC61 translocon subunit alpha 1)
- SEC61A2 (SEC61 translocon subunit alpha 2)
- SEC61G (SEC61 translocon subunit gamma)
- SEC62 (SEC62 homolog, preprotein translocation factor)
